Compound: S63845
Species: Homo sapiens
Database: DGIdb

Targets (4):
- ALK (ALK receptor tyrosine kinase): JAX-CKB
- BRAF (B-Raf proto-oncogene, serine/threonine kinase): JAX-CKB
- NRAS (NRAS proto-oncogene, GTPase): JAX-CKB
- PTEN (phosphatase and tensin homolog): JAX-CKB
